Organism: Macaca mulatta
Source: Gene Ontology annotations
Aspect: biological process
Evidence codes: IEA electronic annotation

Genes annotated directly (1):
- GCM2 (glial cells missing transcription factor 2): involved in, IEA

GO term: parathyroid gland development
The process whose specific outcome is the progression of the parathyroid gland over time, from its formation to the mature structure. The parathyroid gland is an organ specialised for secretion of parathyroid hormone.
Identifier: GO:0060017
Parent terms: is a gland development; part of endocrine system development
